Organism: Homo sapiens
Source: miEAA, NPInter mature

microRNAs (27):
- hsa-miR-1178-3p
- hsa-miR-125a-3p
- hsa-miR-135a-3p
- hsa-miR-135a-5p
- hsa-miR-135b-3p
- hsa-miR-148a-3p
- hsa-miR-197-3p
- hsa-miR-202-3p
- hsa-miR-2117
- hsa-miR-26b-3p
- hsa-miR-3119
- hsa-miR-3185
- hsa-miR-3190-5p
- hsa-miR-329-3p
- hsa-miR-335-3p
- hsa-miR-337-3p
- hsa-miR-342-3p
- hsa-miR-346
- hsa-miR-362-3p
- hsa-miR-377-3p
- hsa-miR-4268
- hsa-miR-4273
- hsa-miR-550a-5p
- hsa-miR-592
- hsa-miR-597-5p
- hsa-miR-608
- hsa-miR-767-3p

microRNA set: GLYCTK
